fatty acid alpha-dioxygenase activity
Saccharomyces cerevisiae S288C, Gene Ontology annotations

Catalysis of the reaction: a 1,2-saturated fatty acid + O2 = a (2R)-2-hydroperoxy fatty acid.

Identifier: GO:0102672
Parent terms: is a oxidoreductase activity, acting on single donors with incorporation of molecular oxygen, incorporation of two atoms of oxygen
Aspect: molecular function
Evidence codes: IDA direct assay

Genes annotated directly (1):
- MPO1 (2-hydroxy-palmitic acid dioxygenase MPO1): enables, IDA PMID:30530523
